L-cysteine biosynthetic process
Drosophila melanogaster, Gene Ontology annotations

The chemical reactions and pathways resulting in the formation of L-cysteine, 2-amino-3-mercaptopropanoic acid.

Identifier: GO:0019344
Synonyms: cysteine anabolism; cysteine biosynthesis; cysteine formation; cysteine synthesis
Parent terms: is a sulfur amino acid biosynthetic process; is a serine family amino acid biosynthetic process; is a proteinogenic amino acid biosynthetic process
Aspect: biological process
Evidence codes: IBA biological aspect of ancestor; IEA electronic annotation; IMP mutant phenotype

Genes annotated directly (2):
- Cth (Cystathionine gamma-lyase): involved in, IBA; IEA
- Cbs (Cystathionine beta-synthase): involved in, IMP PMID:35175796; IEA; IBA
